# ALX4 (ALX homeobox 4)

Organism: Homo sapiens
Source: ChEA3 tissue library, breast
Content: genes co-expressed with the factor in samples of this tissue

Co-expressed genes (300):
HPSE2, TNN, GALNT16, RGMA, IGF1, ADGRA2, VEGFD, EGR2, SSPN, DCHS1, ALDH1A2, ACTA2, NES, BOC, MYH11, LMOD1, ARHGEF40, IGF2, ISLR, SLC27A1, CX3CL1, GNG7, WIF1, AQP1, EDN3,
SLC7A3, CNN1, EGFLAM, HDAC5, ADAMTS5, NRXN2, CBX7, LTBP4, ADAM33, PLPP3, TNXB, JAM2, TGFBR3, IGSF10, RHOJ, RAB3IL1, SLIT3, AHDC1, RUNX1T1, PHLDB1, SMYD1, ISM1, SAMD5, PLEKHA4, SUN2,
LRP1, LAMC3, SCARA5, PPP1R12B, AL513122.2, LTBP3, NOTCH3, DAAM2, LRP5, MOCS1, HIC1, LTBP2, ENPP2, SKI, ZNF423, DENND2B, FMO2, SGCD, WDTC1, HSPG2, FZD7, KIT, NFIX, H6PD, RASL12,
ADAMTS8, CIC, PRX, AVPR2, PDZRN3, PCDH18, TSHZ2, PAMR1, COL14A1, SEMA3G, MFAP4, NFASC, NDRG2, STAT5A, WNK2, IQSEC3, TNS1, NISCH, PDGFRB, RERE, CGNL1, DIPK2B, TSPAN11, CACNA1C, KSR1,
OLFML2A, MTCO2P9, SHPK, TBX15, ZNF853, RP11-321E2.11, COL6A6, RP3-412A9.15, FZD1, CD34, RP5-926E3.1, ZDHHC1, LAMB2, SCN4B, ARHGEF25, SMO, RP11-632K20.6, ENTREP1, HLF, ZC3H7B, PALM, PI16, CD164L2, CRMP1, LIMS2,
MEOX2, EGR1, SPARCL1, AK5, HMCN2, VWF, JUN, ECRG4, TACR1, OXTR, PER2, MATN2, LHFPL3, A2M, PDGFD, CTSF, OPN1LW, PKD1, C17orf107, FXYD6, MYLK, ECE1, SELENON, EMILIN1, NATD1,
OR2V2, BARX2, GSN, ZCCHC24, MRGPRF, IGHA2, OGN, GAS7, TMEM255A, CD248, KDR, HSPA12B, CDH23, ENG, DACT1, NOTCH4, KRABD3, OR9K2, ARID5A, OR4F16, OR4F29, CIAPIN1P, OR7D4, RP11-17M15.2, GPRC5B,
ACVRL1, TNS2, SYNM, ARHGAP44, LRRC4B, FLT4, PLSCR4, KANK2, SORBS3, RP4-764D2.1, CRTAC1, TNFRSF1B, TRIM68, CH507-254M2.4, KLHL3, UTS2R, EZH1, MEGF8, LBH, ACR, WDR81, USP17L3, TSHZ3, KCTD12, DCN,
CXCL12, KCNQ1, PDLIM3, IL17RD, EFEMP2, VSTM2B, GPR162, RP5-1187M17.10, PNMA8B, CYMP, NFIC, ARHGEF17, EFS, TRABD2B, RP11-958N24.1, FCGBP, CTIF, OSR1, DNAJB8, OR2A9P, ZNF219, SYNPO, AC130709.1, ATP1B2, FAM47C,
ZBTB4, TSPAN32, TMEM105, LDB2, IL18RAP, VASH1, ACACB, APBB1, KIF1C, NFIA, SAMD4B, TIE1, RP11-481H12.1, OR52Y1P, CSRP1, STRA6, ITIH5, RP11-506B6.5, SNED1, SCAP, RP11-728L1.1, LAMA4, TCF7L1, CACNB1, SCN11A,
TRIM64C, RASIP1, FAM181B, ANGPTL2, IQCF2, PIEZO1P2, OR4D8P, MAP3K6, RP4-809F18.1, CD300LG, OCA2, GARRE1, OR10J2P, OSBPL1A, TCF4, COL15A1, EBF1, BTBD2, RP11-16P20.2, GU182343.1, MC3R, RP11-266E8.2, LYNX1, RP11-882I15.1, IRAG1,
OR5BC1P, LRIT2, GAPDHP53, CTB-164L20.1, NOC2LP2, TUBB4BP5, ARF1P1, OR4G11P, KRTAP22-1, RP5-933K21.2, LL0XNC01-37G1.2, FAM166AP1, RP11-1437A8.7, RP11-23E10.7, RP11-598O12.1, AL672296.1, RP11-810F22.1, CABYR, KRT19P3, RP11-453N3.1, HOXB2, KNCN, MICAL3, CYP1D1P, REXO1L9P
